VWA5B1 (Homo sapiens): relations recorded in MSigDB transcription factor motif sets

VWA5B1 has its expression controlled by HAND1; OR5I1; TAL1; TCF3.